potassium channel regulator activity (GO:0015459)
Mus musculus, miEAA, GO Annotations indirect mature

microRNAs (93):
mmu-miR-146b-5p, mmu-miR-704, mmu-miR-194-5p, mmu-miR-3969, mmu-miR-363-5p, mmu-miR-449c-5p, mmu-miR-449a-5p, mmu-miR-106a-5p, mmu-miR-370-3p, mmu-miR-124-3p, mmu-miR-425-5p, mmu-miR-709, mmu-miR-883b-3p, mmu-miR-1195, mmu-miR-758-3p, mmu-miR-654-3p, mmu-miR-466p-5p, mmu-let-7b-5p, mmu-miR-335-3p, mmu-miR-9-5p, mmu-miR-1946b, mmu-miR-1955-3p, mmu-miR-190a-5p, mmu-miR-1198-5p, mmu-miR-1946a,
mmu-miR-449b, mmu-miR-24-3p, mmu-miR-466l-5p, mmu-miR-3074-1-3p, mmu-miR-683, mmu-miR-298-5p, mmu-miR-290a-5p, mmu-miR-30e-5p, mmu-miR-301b-3p, mmu-miR-297c-5p, mmu-miR-539-3p, mmu-miR-883a-3p, mmu-miR-223-3p, mmu-miR-20a-5p, mmu-miR-743a-3p, mmu-miR-466d-5p, mmu-miR-19b-3p, mmu-miR-7b-5p, mmu-miR-381-3p, mmu-miR-433-3p, mmu-miR-338-3p, mmu-miR-5126, mmu-miR-466e-5p, mmu-miR-3086-3p, mmu-miR-324-3p,
mmu-miR-706, mmu-miR-743b-3p, mmu-miR-146a-5p, mmu-miR-149-5p, mmu-miR-1199-5p, mmu-miR-511-3p, mmu-miR-1897-5p, mmu-miR-136-5p, mmu-miR-26a-5p, mmu-miR-3089-5p, mmu-miR-466k, mmu-miR-1187, mmu-miR-466a-5p, mmu-miR-93-5p, mmu-miR-3088-3p, mmu-miR-155-5p, mmu-miR-34c-5p, mmu-miR-466i-5p, mmu-miR-292a-5p, mmu-miR-211-5p, mmu-miR-17-5p, mmu-miR-15a-5p, mmu-miR-301a-3p, mmu-miR-204-5p, mmu-miR-297b-5p,
mmu-miR-20b-5p, mmu-miR-546, mmu-miR-106b-5p, mmu-miR-339-5p, mmu-miR-1264-3p, mmu-miR-669f-3p, mmu-miR-714, mmu-miR-876-5p, mmu-miR-5101, mmu-miR-297a-5p, mmu-miR-3473c, mmu-miR-34b-5p, mmu-miR-34a-5p, mmu-miR-21a-5p, mmu-miR-374c-5p, mmu-miR-133a-3p, mmu-miR-1954, mmu-miR-541-5p
